PKC-eta messenger RNA (PRKCH mRNA)
Therapeutic Target Database, literature-reported target

Gene: PRKCH
Synonyms: nPKC-eta (mRNA); Protein kinase C eta type (mRNA); PRKCL (mRNA); PKCL (mRNA); PKC-L (mRNA)
Class: mRNA target
EC number: EC 2.7.11.13
Function: In keratinocytes, binds and activates the tyrosine kinase FYN, which in turn blocks epidermal growth factor receptor (EGFR) signaling and leads to keratinocyte growth arrest and differentiation. Associates with the cyclin CCNE1-CDK2-CDKN1B complex and inhibits CDK2 kinase activity, leading to RB1 dephosphorylation and thereby G1 arrest in keratinocytes. In association with RALA activates actin depolymerization, which is necessary for keratinocyte differentiation. In the pre-B cell receptor signaling, functions downstream of BLNK by up-regulating IRF4, which in turn activates L chain gene rearrangement. Regulates epithelial tight junctions (TJs) by phosphorylating occludin (OCLN) on threonine residues, which is necessary for the assembly and maintenance of TJs. In association with PLD2 and via TLR4 signaling, is involved in lipopolysaccharide (LPS)-induced RGS2 down-regulation and foam cell formation. Upon PMA stimulation, mediates glioblastoma cell proliferation by activating the mTOR pathway, the PI3K/AKT pathway and the ERK1-dependent phosphorylation of ELK1. Involved in the protection of glioblastoma cells from irradiation-induced apoptosis by preventing caspase-9 activation. In camptothecin-treated MCF-7 cells, regulates NF-kappa-B upstream signaling by activating IKBKB, and confers protection against DNA damage-induced apoptosis. Promotes oncogenic functions of ATF2 in the nucleus while blocking its apoptotic function at mitochondria. Phosphorylates ATF2 which promotes its nuclear retention and transcriptional activity and negatively regulates its mitochondrial localization. Calcium-independent, phospholipid- and diacylglycerol (DAG)-dependent serine/threonine-protein kinase that is involved in the regulation of cell differentiation in keratinocytes and pre-B cell receptor, mediates regulation of epithelial tight junction integrity and foam cell formation, and is required for glioblastoma proliferation and apoptosis prevention in MCF-7 cells.

Drugs by highest clinical status
Terminated: BALANOL (inhibitor)
Investigative: ISIS 6445; ISIS 6432; ISIS 6553; ISIS 6581; ISIS 6442; ISIS 6434; ISIS 6431; ISIS 6603; ISIS 6443; ISIS 6435; 8-Octyl-benzolactam-V9 (inhibitor); PROSTRATIN (inhibitor); LY-326449 (inhibitor)
